ClinVar Gene-Phenotype Associations
Organism: Homo sapiens
Source: Harmonizome
SNP-phenotype associations curated by ClinVar users from various sources

COACH syndrome: CC2D2A, RPGRIP1L, TMEM67
  Joubert syndrome with hepatic defect is a very rare subtype of Joubert syndrome and related disorders (JSRD, see this term) characterized by the neurological features of JS associated with congenital hepatic fibrosis (CHF). (Orphanet Rare Disease Ontology, Orphanet_1454)
Hydrocephalus, nonsyndromic, autosomal recessive 2: MPDZ
Congenital human immunodeficiency virus: CCR2, CCR5, CXCL12, TLR3
Alzheimer disease, familial, 3, with spastic paraparesis and apraxia: PSEN1
Kniest dysplasia: COL2A1
  An osteochondrodysplasia that has_material_basis_in a mutation in the COL2A1 gene which results_in dwarfism with a short trunk and limbs as well as vision and hearing problems. The disease has_symptom large joints, has_symptom wide set eyes, has_symptom round flat face. (Human Disease Ontology, DOID_0080045)
Immunodeficiency 26 with or without neurologic abnormalities: PRKDC
Schinzel-Giedion syndrome: SETBP1
  Schinzel-Giedion syndrome (SGS) is an ectodermal dysplasia syndrome chiefly characterized by a distinctive facial dysmorphosis, hydronephrosis, severe developmental delay, typical skeletal malformations, and genital and cardiac anomalies. (Orphanet Rare Disease Ontology, Orphanet_798)
Meier-Gorlin syndrome 4: CDT1
Ocular coloboma, autosomal recessive: SALL2
Hyperlipidemia, familial combined: LPL
Microcornea, rod-cone dystrophy, cataract, and posterior staphyloma: BEST1
Deafness, autosomal dominant 4b: CEACAM16
BIDS brittle hair-impaired intellect-decreased fertility-short stature syndrome: ERCC2, ERCC3
Alpha-B crystallinopathy: CRYAB
Mowat-Wilson syndrome: ZEB2
  Mowat-Wilson syndrome (MWS) is a multiple congenital anomaly syndrome characterized by a distinct facial phenotype, intellectual disability, epilepsy, Hirschsprung disease (HSCR; see this term) and variable congenital malformations. (Orphanet Rare Disease Ontology, Orphanet_2152)
Iodotyrosine deiodination defect: IYD
Bent bone dysplasia syndrome: FGFR2
Lymphedema, primary, with myelodysplasia: GATA2
Oto-palato-digital syndrome, type I: FLNA
Tietz syndrome: MITF
  Tietz syndrome is a genetic hypopigmentation and deafness syndrome characterized by congenital profound bilateral sensorineural hearing loss and generalized albino-like hypopigmentation of skin, eyes and hair. (Orphanet Rare Disease Ontology, Orphanet_42665)
Hypothyroidism, congenital, nongoitrous, 5: NKX2-5
Mast syndrome: SPG21
  A hereditary spastic paraplegia associated with dementia. (Human Disease Ontology, DOID_0060245)
Glycogen storage disease 0, muscle: GYS1
Gluthathione synthetase deficiency: GSS
Hyaline fibromatosis syndrome: ANTXR2
Familial benign hypercalcemia: CASR
  Familial hypocalciuric hypercalcemia (FHH) is a generally asymptomatic genetic disorder of phosphocalcic metabolism characterized by lifelong moderate hypercalcemia along with normo- or hypocalciuria and elevated plasma parathyroid hormone (PTH) concentration. (Orphanet Rare Disease Ontology, Orphanet_405)
Transient neonatal diabetes mellitus 1: ZFP57
Situs inversus: NODAL
  OMIM mapping confirmed by DO. [LS]. (Human Disease Ontology, DOID_758)
Diastrophic dysplasia: SLC26A2
  An osteochondrodysplasia that has_material_basis_in abnormal cartilage development due to mutations in the SLC26A2 gene which results_in short limb dwarfism. (Human Disease Ontology, DOID_14687)
Slowed nerve conduction velocity, autosomal dominant: ARHGEF10
